Organism: Rattus norvegicus
Source: miEAA, GO Annotations indirect mature

microRNAs (1):
- rno-miR-350

microRNA set: type B pancreatic cell apoptotic process (GO:0097050)
